Cell type: Central memory T cell, Bone marrow
Species: Homo sapiens
Database: CellMarker 2.0
Cell Ontology: CL:0000813
Papers: Heterogeneity of human anti-viral immunity shaped by virus, tissue, age, and sex. Cell reports 2021 (PMID 34852222)
Tissue: Bone marrow
Condition: normal

Marker genes (2):
- CCR7 (C-C motif chemokine receptor 7): review (PMID 34852222)
- CD45RA: review (PMID 34852222)
